regulation of cell morphogenesis
Schizosaccharomyces pombe, Gene Ontology annotations

Any process that modulates the frequency, rate or extent of cell morphogenesis. Cell morphogenesis is the developmental process in which the shape of a cell is generated and organized.

Identifier: GO:0022604
Parent terms: is a regulation of anatomical structure morphogenesis
Regulates: regulates cell morphogenesis
Child terms with annotated genes: regulation of cell shape (25); positive regulation of cell morphogenesis (3); negative regulation of cell morphogenesis (1); regulation of unidimensional cell growth (5)
Aspect: biological process
Evidence codes: IMP mutant phenotype

Genes annotated directly (2):
- cnb1 (calcineurin regulatory subunit B): involved in, IMP PMID:15657058
- ppb1 (calcium-dependent serine/threonine protein phosphatase calcineurin catalytic subunit Ppb1): involved in, IMP PMID:15657058

Complexes and other annotated entities (1):
- Calcineurin complex: involved in, IMP PMID:15657058

Further genes annotated to more specific terms (29):
ssp1, ppk11, mob2, ral2, bgs1, pck2, cdc42, kin1, nak1, skb1, arf6, gef1, shk1, dma1, cka1, scd1, orb6, mor2, rgf1, rho1, sds21, pmo25, ucp3, pom1, tea3,
tea1, rga4, asp1, syt22
